Organism: Homo sapiens
Source: Enrichr library DisGeNET
Set type: genes associated with a disease
Resource: https://www.disgenet.org

Genes (21):
- NPM1 (nucleophosmin 1)
- EML4 (EMAP like 4)
- RMDN1 (regulator of microtubule dynamics 1)
- RMDN2 (regulator of microtubule dynamics 2)
- PTN (pleiotrophin)
- EGFR (epidermal growth factor receptor)
- RMDN3 (regulator of microtubule dynamics 3)
- PIK3CB (phosphatidylinositol-4,5-bisphosphate 3-kinase catalytic subunit beta)
- BCL2A1 (BCL2 related protein A1)
- INSR (insulin receptor)
- IL10 (interleukin 10)
- NTRK1 (neurotrophic receptor tyrosine kinase 1)
- ROR2 (ROR family WNT receptor 2)
- ALK (ALK receptor tyrosine kinase)
- PTPN11 (protein tyrosine phosphatase non-receptor type 11)
- PIK3CD (phosphatidylinositol-4,5-bisphosphate 3-kinase catalytic subunit delta)
- CEBPB (CCAAT enhancer binding protein beta)
- PIK3CG (phosphatidylinositol-4,5-bisphosphate 3-kinase catalytic subunit gamma)
- PIK3CA (phosphatidylinositol-4,5-bisphosphate 3-kinase catalytic subunit alpha)
- SYBU (syntabulin)
- MYCN (MYCN proto-oncogene, bHLH transcription factor)

Set: Anaplastic large B-cell lymphoma
